# FENTICLOR

Organism: Homo sapiens
Source: Harmonizome dataset DGIdb Drug Targets 2026
Set type: drug
Association: protein-drug associations by data aggregation and curation
Measurement: association by data aggregation

Genes (19):
ATG4B, FASN, PLA2G1B, RAPGEF4, ALOX15B, RORC, PPARD, HSP90AA1, ALOX15, GLP1R, SMAD3, HPGD, HSD17B10, IDH1, CYP2C9, TP53, CYP2C19, NFE2L2, AR

Link: https://dgidb.org/results?searchType=drug&searchTerms=FENTICLOR
